Organism: Danio rerio
Source: FishEnrichr
Each entry lists genes linked to the term through PubMed papers that mention both.

10-formyltetrahydrofolate biosynthetic process (GO:0009257): cebpa, mthfd1b, mthfd1a, aldh1l1
2-oxoglutarate metabolic process (GO:0006103): col4a5, dlst, col2a1b, slit1a, col2a1a, col18a1a, plod1a, plod3
5-methylcytosine catabolic process (GO:0006211): tet1, mbd4, tet3, hif1ab, gadd45ab, epas1b, tet2, aicda
B cell proliferation (GO:0042100): il4, 192346, havcr1, ighz, il4r.1, tnfsf13b
BMP signaling pathway (GO:0030509): akt1, chrd, nr2f1a, vrtn, gdf6a, bmp2b
Cdc42 protein signal transduction (GO:0032488): 192346, pak2a, wnt8a, ephb4a, ptenb, robo4, cdc42
D-ribose metabolic process (GO:0006014): prps1a, cd2ap, tnksa, lig3, tnksb
DNA damage checkpoint (GO:0000077): 192346, ahctf1, gon4lb, ogg1, tp53
DNA demethylation (GO:0080111): pou6f2, mbd4, tet3, ube2ia, 192346, unga, aicda, tet2
DNA methylation on cytosine (GO:0032776): tet2, tet3, cebpa, uhrf1, hells, dnmt1
ERBB2 signaling pathway (GO:0038128): her2, erbb3a, adgrg6, wwtr1, nrg2a, erbb3b, nrg1, erbb2
GABAergic neuron differentiation (GO:0097154): nr4a2a, hes1, dlx5a, dlx6a, fezf2, fgf16
GDP catabolic process (GO:0046712): 100006506, wnt5b, wnt8a, pmm2, def6a, zgc:100846, slc35c1, atxn2
Golgi to endosome transport (GO:0006895): 192346, synj1, vps51, stx16, pi4k2b
IMP metabolic process (GO:0046040): apela, cxcr4a, paics, igf2bp1, gart
L-proline biosynthetic process (GO:0055129): ulk2, rigi, kctd12.1, pin1, kctd12.2, prmt2, mavs, pnrc2
NAD biosynthetic process (GO:0009435): nmnat1-rbp7a, rbp7a, nqo1, nfe2l2a, pyroxd1, glrx2, sirt1
NAD catabolic process (GO:0019677): nmnat1-rbp7a, rbp7a, nqo1, nfe2l2a, pyroxd1, glrx2, sirt1
NAD metabolic process (GO:0019674): nmnat1-rbp7a, rbp7a, nqo1, nfe2l2a, pyroxd1, glrx2, sirt1
NADH metabolic process (GO:0006734): nmnat1-rbp7a, rbp7a, nqo1, nfe2l2a, pyroxd1
NADP catabolic process (GO:0006742): hsd17b3, blvrb, blvra, tpcn2, hmox1a
NADP metabolic process (GO:0006739): hsd17b3, blvrb, blvra, tpcn2, hmox1a
NADPH regeneration (GO:0006740): nox5, cybb, duox, nox1
Notch receptor processing (GO:0007220): psen1, notch1a, ncln, ncstn, psen2
RIG-I signaling pathway (GO:0039529): 192346, ripk2, mavs, nod2, rigi
RNA catabolic process (GO:0006401): cbfb, dnd1, dcp2, eftud2, pnrc2, runx3, cnot7
RNA stabilization (GO:0043489): mapta, mir126a, prp, tp53, cnbpb, utp4, pkz, maptb
Rho protein signal transduction (GO:0007266): kctd13, efnb2b, vim, ldb2a, ephb4b, rhoua, flna, dll4
T cell proliferation (GO:0042098): LOC110438496, 192346, tal1, ptenb, fam49a, ndrg1b, havcr1, tox
TORC1 signaling (GO:0038202): rasa1a, tp53, ephb4a, apc, stk11, 192346, mtor, tsc2
Toll signaling pathway (GO:0008063): 192346, tlr2, tlr5a, sigirr, tlr5b
Wnt protein secretion (GO:0061355): frzb, gsk3ba, porcnl, sfrp1a, wnt8a, wls, wnt3
Wnt signaling pathway (GO:0016055): wnt4, cxcl12a, foxi1, egfl7, snai1b
Wnt signaling pathway, planar cell polarity pathway (GO:0060071): mcc, gpc4, vangl2, nherf1a, mcamb, hipk2, nkd1, wnt5b
acetyl-CoA biosynthetic process (GO:0006085): atat1, naa10, pdha1b, nags, avd
acetyl-CoA metabolic process (GO:0006084): atat1, naa10, pdha1b, nags, avd
actin cytoskeleton organization (GO:0030036): septin7b, myo1b, myo1ea, sipa1l3, myo1cb, myo18aa
actin filament organization (GO:0007015): septin7b, erbb2, myo1b, sipa1l3, myo1cb, myo18aa
actin filament polymerization (GO:0030041): prkci, mid1ip1l, cdh5, cttn, yap1, llgl2
adenine biosynthetic process (GO:0046084): nmnat1-rbp7a, rbp7a, p2rx4a, ak2, kri1, tpcn2

Collection: GO Biological Process GeneRIF
